# SMARCA4

Organism: Homo sapiens
Source: Harmonizome dataset ENCODE Transcription Factor Targets
Set type: transcription factor
Association: target gene-transcription factor associations by binding of transcription factor near transcription start site of gene
Measurement: transcription factor DNA-binding by ChIP-seq

SWI/SNF related, matrix associated, actin dependent regulator of chromatin, subfamily a, member 4. The protein encoded by this gene is a member of the SWI/SNF family of proteins and is similar to the brahma protein of Drosophila. Members of this family have helicase and ATPase activities and are thought to regulate transcription of certain genes by altering the chromatin structure around those genes. The encoded protein is part of the large ATP-dependent chromatin remodeling complex SNF/SWI, which is required for transcriptional activation of genes normally repressed by chromatin. In addition, this protein can bind BRCA1, as well as regulate the expression of the tumorigenic protein CD44. Mutations in this gene cause rhabdoid tumor predisposition syndrome type 2. Multiple transcript variants encoding different isoforms have been found for this gene. [provided by RefSeq, May 2012] (NCBI Entrez Gene Database, 6597)

Genes (57):
- ACTR3C (actin related protein 3C)
- ADGRF3 (adhesion G protein-coupled receptor F3)
- ADTRP (androgen dependent TFPI regulating protein)
- AMACR (alpha-methylacyl-CoA racemase)
- ANXA2R (annexin A2 receptor)
- ATP2C1 (ATPase secretory pathway Ca2+ transporting 1)
- BHLHE40 (basic helix-loop-helix family member e40)
- BLVRB (biliverdin reductase B)
- CAT (catalase)
- CD59 (CD59 molecule (CD59 blood group))
- CITED4 (Cbp/p300 interacting transactivator with ED-rich tail 4)
- CRKL (CRK like proto-oncogene, adaptor protein)
- DUSP1 (dual specificity phosphatase 1)
- EPS15 (epidermal growth factor receptor pathway substrate 15)
- FKBPL (FKBP prolyl isomerase like)
- GNB1L (G protein subunit beta 1 like)
- GP1BB (glycoprotein Ib platelet subunit beta)
- HDAC6 (histone deacetylase 6)
- HMGB1 (high mobility group box 1)
- KLF1 (KLF transcription factor 1)
- KMT2E (lysine methyltransferase 2E (inactive))
- LOC153684
- LOC648691
- LOC648987
- LRRC61 (leucine rich repeat containing 61)
- LYL1 (LYL1 basic helix-loop-helix family member)
- MAD2L1BP (MAD2L1 binding protein)
- MDC1 (mediator of DNA damage checkpoint 1)
- MIR130B (microRNA 130b)
- MIR196A1 (microRNA 196a-1)
- MIR301B (microRNA 301b)
- MIR4276 (microRNA 4276)
- MIR4766 (microRNA 4766)
- MIR648 (microRNA 648)
- MOB1B (MOB kinase activator 1B)
- MYL12A (myosin light chain 12A)
- OSMR (oncostatin M receptor)
- PKMYT1 (protein kinase, membrane associated tyrosine/threonine 1)
- POU6F1 (POU class 6 homeobox 1)
- PPBPP2 (pro-platelet basic protein pseudogene 2)
- PPOX (protoporphyrinogen oxidase)
- PRAME (PRAME nuclear receptor transcriptional regulator)
- RTL10 (retrotransposon Gag like 10)
- SACK1A (scaffolding CK1 anchoring protein A)
- SDE2 (spliceosome associated SDE2)
- SDF2L1 (stromal cell derived factor 2 like 1)
- SELENOI (selenoprotein I)
- SLC18B1 (solute carrier family 18 member B1)
- SPMIP8 (sperm microtubule inner protein 8)
- SQOR (sulfide quinone oxidoreductase)
- TFPI (tissue factor pathway inhibitor)
- TFR2 (transferrin receptor 2)
- THAP7 (THAP domain containing 7)
- THAP7-AS1 (THAP7 antisense RNA 1)
- TUBB1 (tubulin beta 1 class VI)
- UBE2L3 (ubiquitin conjugating enzyme E2 L3)
- ZNF280A (zinc finger protein 280A)

Link: http://www.ncbi.nlm.nih.gov/gene/6597
